Organism: Mus musculus (genes given as human orthologs)
Source: Harmonizome dataset MPO Gene-Phenotype Associations
Set type: phenotype
Association: gene-phenotype associations from phenotyping studies of knockout mice
Measurement: association by various assays depending on phenotype

Genes (120):
- ACACB (acetyl-CoA carboxylase beta)
- ACE (angiotensin I converting enzyme)
- ACSL4 (acyl-CoA synthetase long chain family member 4)
- ACVRL1 (activin A receptor like type 1)
- ADM (adrenomedullin)
- AGT (angiotensinogen)
- AGTR1 (angiotensin II receptor type 1)
- AGTR2 (angiotensin II receptor type 2)
- ARL4D (ARF like GTPase 4D)
- BBX (BBX high mobility group box domain containing)
- BMAL1 (basic helix-loop-helix ARNT like 1)
- BMP10 (bone morphogenetic protein 10)
- CALCRL (calcitonin receptor like receptor)
- CALR (calreticulin)
- CBX6 (chromobox 6)
- CHST14 (carbohydrate sulfotransferase 14)
- CRTC1 (CREB regulated transcription coactivator 1)
- CYP51A1 (cytochrome P450 family 51 subfamily A member 1)
- DEDD (death effector domain containing)
- DNASE1L2 (deoxyribonuclease 1 like 2)
- DYRK1A (dual specificity tyrosine phosphorylation regulated kinase 1A)
- ELOA (elongin A)
- EPHB4 (EPH receptor B4)
- EPO (erythropoietin)
- EPOR (erythropoietin receptor)
- ESR1 (estrogen receptor 1)
- FBXO11 (F-box protein 11)
- FGF16 (fibroblast growth factor 16)
- FGF9 (fibroblast growth factor 9)
- FGFR1 (fibroblast growth factor receptor 1)
- FGFR2 (fibroblast growth factor receptor 2)
- FOXM1 (forkhead box M1)
- FUS (FUS DNA/RNA binding protein)
- FXR1 (FMR1 autosomal homolog 1)
- GAB1 (GRB2 associated binding protein 1)
- GALC (galactosylceramidase)
- GHR (growth hormone receptor)
- GHRHR (growth hormone releasing hormone receptor)
- GIPC1 (GIPC PDZ domain containing family member 1)
- GJA1 (gap junction protein alpha 1)
- GNAS (GNAS complex locus)
- GRIN2D (glutamate ionotropic receptor NMDA type subunit 2D)
- GRK2 (G protein-coupled receptor kinase 2)
- HAND1 (heart and neural crest derivatives expressed 1)
- HP1BP3 (heterochromatin protein 1 binding protein 3)
- HTR2B (5-hydroxytryptamine receptor 2B)
- HTRA2 (HtrA serine peptidase 2)
- HUWE1 (HECT, UBA and WWE domain containing E3 ubiquitin protein ligase 1)
- IGFBP2 (insulin like growth factor binding protein 2)
- IL6 (interleukin 6)
- ITPA (inosine triphosphatase)
- KDM6A (lysine demethylase 6A)
- KLF5 (KLF transcription factor 5)
- KRAS (KRas proto-oncogene, GTPase)
- LATS2 (large tumor suppressor kinase 2)
- LMNA (lamin A/C)
- MAP3K7 (mitogen-activated protein kinase kinase kinase 7)
- MAPK6 (mitogen-activated protein kinase 6)
- MAPK7 (mitogen-activated protein kinase 7)
- MECOM (MDS1 and EVI1 complex locus)
- MED1 (mediator complex subunit 1)
- MED24 (mediator complex subunit 24)
- MEF2C (myocyte enhancer factor 2C)
- MIB1 (MIB E3 ubiquitin protein ligase 1)
- MKS1 (MKS transition zone complex subunit 1)
- MOSPD3 (motile sperm domain containing 3)
- MYCN (MYCN proto-oncogene, bHLH transcription factor)
- MYH10 (myosin heavy chain 10)
- NACA (nascent polypeptide associated complex subunit alpha)
- NCOA6 (nuclear receptor coactivator 6)
- NCSTN (nicastrin)
- NF1 (neurofibromin 1)
- NOS1 (nitric oxide synthase 1)
- NOTCH2 (notch receptor 2)
- NPRL3 (NPR3 like, GATOR1 complex subunit)
- NRG1 (neuregulin 1)
- OTX2 (orthodenticle homeobox 2)
- OVOL2 (ovo like zinc finger 2)
- PARD3 (par-3 family cell polarity regulator)
- PBRM1 (polybromo 1)
- PIKFYVE (phosphoinositide kinase, FYVE-type zinc finger containing)
- PITX2 (paired like homeodomain 2)
- PLAGL1 (PLAG1 like zinc finger 1)
- POFUT1 (protein O-fucosyltransferase 1)
- POR (cytochrome p450 oxidoreductase)
- POSTN (periostin)
- PPARGC1A (PPARG coactivator 1 alpha)
- PPP3CB (protein phosphatase 3 catalytic subunit beta)
- PRDM16 (PR/SET domain 16)
- RAMP2 (receptor activity modifying protein 2)
- RCAN1 (regulator of calcineurin 1)
- RXRA (retinoid X receptor alpha)
- SEC24B (SEC24 homolog B, COPII component)
- SGCG (sarcoglycan gamma)
- SLC38A10 (solute carrier family 38 member 10)
- SLC6A6 (solute carrier family 6 member 6)
- SLC9A1 (solute carrier family 9 member A1)
- SMYD1 (SET and MYND domain containing 1)
- SNORD50A (small nucleolar RNA, C/D box 50A)
- SNORD50B (small nucleolar RNA, C/D box 50B)
- SNX27 (sorting nexin 27)
- SPP1 (secreted phosphoprotein 1)
- TAB1 (TGF-beta activated kinase 1 (MAP3K7) binding protein 1)
- TBX20 (T-box transcription factor 20)
- TCF7 (transcription factor 7)
- TERC (telomerase RNA component)
- TH (tyrosine hydroxylase)
- THRA (thyroid hormone receptor alpha)
- TIE1 (tyrosine kinase with immunoglobulin like and EGF like domains 1)
- TKT (transketolase)
- TLR2 (toll like receptor 2)
- TSC22D1 (TSC22 domain family member 1)
- TTC7A (tetratricopeptide repeat domain 7A)
- TTN (titin)
- VCL (vinculin)
- VEGFB (vascular endothelial growth factor B)
- WASF2 (WASP family member 2)
- WNK1 (WNK lysine deficient protein kinase 1)
- WT1 (WT1 transcription factor)
- XIRP2 (xin actin binding repeat containing 2)

Gene list: small heart
reduced size of the heart relative to average (Mammalian Phenotype Ontology, MP_0002188)
Link: http://www.informatics.jax.org/searches/Phat.cgi?id=MP:0002188
